Organism: Homo sapiens
Source: PTMsigDB
Category: kinase substrate sites curated by PhosphoSitePlus

Substrates and sites (2):
- MET (MET proto-oncogene, receptor tyrosine kinase): Y1349; Y1356; Y1234; Y1235
- GJB1 (gap junction protein beta 1): Y243

Kinase: Ron/MST1R
